# terminal osseous dysplasia

Organism: Xenopus tropicalis
Source: Alliance of Genome Resources disease annotations
Evidence codes: IEA electronic annotation

A syndrome characterized by skeletal dysplasia of the limbs, pigmentary defects of the skin, and recurrent digital fibroma during infancy that has material basis in heterozygous mutation in the FLNA gene on chromosome Xq28.

Associated genes (1):
- flna (filamin A): implicated via orthology, IEA based on FLNA (Hsa)

Identifier: DOID:0112149
Synonyms: digital osseous dysplasia with facial pigmentary defects and multiple frenula; ODPD; ODPF; ODPF syndrome; terminal osseous dysplasia and pigmentary defects; terminal osseous dysplasia-pigmentary defects syndrome
Parent terms: is a X-linked monogenic disease; is a autosomal dominant disease; is a pigmentation disease; is a syndrome; is a osteochondrodysplasia; is a Congenital Foot Deformities; is a Congenital Hand Deformities
